Gene set: SK-MEL-2
Species: Homo sapiens
Database: Harmonizome dataset Klijn et al., Nat. Biotechnol., 2015 Cell Line Gene Expression Profiles
Set type: cell line
Association: gene-cell line associations by differential expression of gene across cell lines
Measurement: gene expression by RNA-seq

High expression (981):
DNAJB7, LOC100506459, DYDC2, SNU13, C22orf46P, ARHGEF11, POLR3H, ZC3H7B, RANGAP1, OGFRP1, XRCC6, PHKA2-AS1, DND1, NAGA, POLDIP3, XPNPEP3, MGC16275, POLR2F, EP300, HARS1, USP19, ZNF697, CCDC134, SLC25A17, IMMP2L,
DESI1, WDR55, GFOD1, PLXND1, L3MBTL2, PICK1, ZBTB11-AS1, GAL3ST4, DNAH6, PHF5A, TMEM232, YY2, LOC100507599, RPUSD3, RRP12, PMM1, CENPM, NKIRAS1, HSPA4, GLUD2, RARS1, TMEM115, LOC100506544, ACVR2B-AS1, TIMM8A,
TTLL4, WDR3, NOL6, TCF20, RPL26L1, LINC00235, EMC3-AS1, RRP7A, ARIH2, PCLO, HMGXB3, LOC283887, DPH3, TIGD7, ERBB3, ACO2, PTPN23, NOTCH2, MIR4658, TRAPPC14, ETF1, BCAS3, TOB2, TMEM164, ST13,
BECN1, TPI1P2, FOXD2-AS1, SORT1, MCC, ANKS1A, LOC100506286, LRGUK, CAPN3, COL11A2, SHQ1, GDAP2, TOR1AIP2, SPAG17, ZNF70, WDR46, FRMD6-AS1, MELTF, AFG2A, NDUFA6, RRP7BP, TIMMDC1, LDLRAD3, FAM222B, ADGRG1,
MELTF-AS1, HSPA2, ARPC1B, SNX30, SMDT1, TIGD6, LOC401052, LAMP2, SPRING1, FAM13B, VMA21, TRIM33, COG1, SERHL, GRN, TIGD4, KLHL21, PEX12, RAB7A, RNF125, KANK1, FAM86DP, CDC37, LNP1, CKMT2-AS1,
TTC1, ANKRD28, FMN1, IGSF3, LPP-AS2, USP22, GNS, KHDRBS3, IGF2BP2, GOSR2, TTYH2, ULK4, VAT1, UBL5, MAP2K3, GORASP1, RAD54L2, SPATA2, MFAP3, SEC14L1P1, ABCD1, INPP5F, NUDT13, IGSF8, ARHGAP5-AS1,
B4GALT7, CITED1, PSME3, CNOT10, SLC25A38, SLC6A8, CCDC13, KCNAB1, SCARB1, PLEKHO2, MARVELD1, RPS19BP1, ADCK1, CNP, EAF1, ARHGAP31, SCHIP1, URB1, CREB3L2, IQCJ-SCHIP1, MMACHC, TMEM229B, DPH3P1, GYG2, RRP9,
GDF9, SPAG9, PHLDA3, XYLB, UBP1, ETV4, SCAP, CSTF2T, LOC401068, WDR5B, RIOX1, CIAO1, SPCS1, DPH2, ABHD6, MXI1, LITAF, CMTM7, FBXW11, MRAP, PLEKHH1, IK, ECHDC1, PIK3R4, NPAS1,
STK10, RPLP0P2, TMEM177, MTMR14, EBNA1BP2, PCMT1, SLC27A3, METTL6, SREBF2, SRM, KAT2B, OPHN1, TMEM184B, CNTD1, EFTUD2, LAMTOR5, DOCK3, SERHL2, SAMD15, NHP2, SRGAP2B, TFIP11, AXDND1, DAG1, HSPA6,
PAPSS1, RAB5C, SLC1A4, HPS5, ADO, PTTG1IP, ANXA5, URM1, G6PC3, SRRD, GNPTAB, TMEM201, POLR1B, ZBED8, ZNF132, TUSC2, MOK, SMIM45, SLC27A1, LYSET, SKIC8, CHIC1, RUVBL1, UBLCP1, CDKN1C,
SEPTIN4, ATP1B3, MLANA, LOC646778, RNF31, RBX1, SH3BP5, DCAF1, OTUD7B, SLC9A6, COL9A3, CHST6, NBPF14, GOLGA4, ETV5, SEMA6B, MACIR, ABCG5, TYW2, ARMCX5, SNHG16, PIK3R3, APEH, ILF3-DT, CHADL,
GAR1, C1orf216, LOC100289361, IFNGR2, DHX30, MOCS3, SSR4P1, PSMB4, PPFIA1, CRTAP, SQSTM1, IL1RAP, EIF2B5, PKD2L2, ANKRD31, PRELID1, EEIG2, RPP14, PFDN6, ITGB5, HHAT, SLC25A44, TREX2, COG8, CSTF2,
TAF13, SLC35A4, DNLZ, LOC100272217, GPS1, METTL23, URB1-DT, CLINT1, FTSJ3, TWNK, CYP27A1, DHX36, SASH1, FASTKD4, IFI35, SLC23A2, TOB2P1, TOMM70, HPS4, FOXD2, RPAP1, LDB3, MRNIP, ASAH1, MLXIP,
DDX56, SRFBP1, ST6GAL1, LINC00673, SLC30A7, PMEL, MXD3, PRR4, MAFF, TBC1D16, MC1R, LINC01140, USP11, VDAC1, CA14, LINC00652, LOC100652758, GLT8D1, LOC728024, CFAP20, GLB1L, FAM167B, PEX26, CMC1, CTU1,
FADD, LMLN, JAGN1, COMT, CDK2AP1, USP46-DT, DDX49, SUPT4H1, SNX24, MFGE8, GPR137B, TRAF3IP2, MEIG1, PARD6G, S100A1, PRKCSH, ZC3H7A, LOC100147773, COPA, PLEKHA4, POMGNT2, CGGBP1, USP54, TULP4, RASSF3,
RNF145, PLEKHA3, TBC1D14, PFKFB4, LHB, LOC257396, LSG1, PLA2G6, LOC100287808, PHAX, ABHD14B, ORAI1, TCOF1, ATP6V1B2, ADAM19, GXYLT2, SMUG1, DLGAP1-AS2, TSPAN14, ATOX1, EIF3I, DSTYK, SERPINE2, SMU1, CKMT2,
MIEF1, MFSD12, M6PR, NRP2, NGFR, POMGNT1, TIGD1, SURF1, PSAP, SLC25A13, CCDC50, USP32, AFAP1L1, METTL13, SEC22B, AHSA1, MBP, MARCHF3, A4GALT, TMEM11, SGK3, SNORD15B, AMOT, SLC26A2, UQCRQ,
SLC24A5, ATRN, BCAP31, RANBP10, BEST1, IP6K1, FNTB, C8orf44-SGK3, RXYLT1, TMTC2, LOC440028, NOXO1, NKIRAS2, ATP13A1, TYRO3, RNY5, MBLAC1, VPS33B, URAHP, MEIOB, MIR1181, RASGRF1, ZNF367, WWTR1, BIN3,
GNAI3, LINC01278, FGD5-AS1, CDK2, PLOD3, FAM86FP, CABLES1, RNF123, CLCN2, FARP2, SNX8, VMA12, XRCC4, TEKTIP1, DDX19A, LOC728715, CADM4, DDX20, CYREN, FMNL2, ZNF404, LOC100288842, CRIPT, ACOT7, ERAP1,
PCYOX1L, ZSCAN25, BUD23, FAM186B, TAF7, PGGT1B, QDPR, NCKAP5L, AFF4, TLNRD1, KIAA0319L, FLJ21408, GNL3L, CTNNB1, MRPS25, SHC4, HMG20B, KRT10-AS1, AP1S2, BRPF1, GAPDH, MKRN2, ARMC9, CBR1, TBC1D7,
EIF3G, TUBG1, NSG1, RNF144A, LOC100506634, G3BP2, NUDC, ETV3L, CHST11, ITGA7, HACL1, FER, PHLPP1, GPNMB, MIR4453, C7orf25, AMPD2, ARMCX6, ENKUR, ZNF610, ZNF550, ATG101, SRGAP2, TAMM41, CTTN,
LOC100129931, ZC3H13, SHROOM1, TRIM2, PLEKHB1, MPZ, LOC100507554, CCDC51, VPS26C, ANKRD40, DGCR11, THAP6, POM121, DHRS11, CSNK1E, LOC100507634, SLC25A14, ACP5, SEC23IP, GIPC1, SPRY4, ZBTB9, LOC100507306, HDAC11, MITF,
HIGD1B, SCFD2, SPSB1, SELENON, DIP2B, ELOA-AS1, C5orf15, RPS6KA5, RBM22, DRC4, INPP4B, LARS1, MRM1, NHSL1, ZNF621, COASY, CD63, LHFPL2, TUFM, TAMALIN, CTHRC1, SNRPD3, LOC100134368, OXNAD1, FHAD1,
TMPPE, TKT, ZNF438, MIR1281, FAXC, TRIM35, ZNF654, GSTO1, CCZ1B, ELOF1, LOC145783, VANGL1, UTP14A, FAM86HP, CBLL1, BBS12, LRRN4CL, SLC25A5, CNPY4, CHURC1-FNTB, SEMA6A, NKRF, SMIM13, CLCN7, PKD1L1,
PHACTR1, GMPR, TSPAN10, LMCD1, PYROXD2, ZBED11, SLC26A4, ITGA10, ZNF561-AS1, LOC440600, AGGF1, MIR4761, CYB561D2, MIR4721, FRMD5, ZCCHC9, LOC100506562, MRPL40, DDX1, UFSP1, MCAM, DZIP3, ARNT2, MIA-RAB4B, SIRPA,
LOC646762, RHOC, ELOA, S1PR2, ABTB2, CPTP, LOC100506473, SDC3, MAP2K2, FYCO1, ZNF284, ST3GAL4, UBR4, TOMM6, USP4, ENKD1, PIGT, TFB2M, TADA2A, IL12RB2, STEEP1, LGALS3BP, BFAR, FCER1G, ZNF668,
EXOG, CREBL2, RNF25, TSPOAP1-AS1, CSPG4, HR, PLD1, ZNF827, EMILIN2, ZNF324B, PLRG1, NPL, VPS25, PTPRG, GUCD1, ZFP41, ZNF704, CCN2, NAA10, ABHD14A, ASPNAT, SLC35B4, FCRLB, LINC00310, MIMS2,
TP53I13, RNMT, TRAIP, MCTS2, FAM86B3P, TMEM184C, GPAT3, MAN1A2, UBTD2, NQO2, CPOX, CCAR2, B4GALNT3, HTR7P1, GBA1LP, USP6NL, ELP6, PIR, ZNF233, UTP3, TRDMT1, SENP5, UTP20, PAIP2, RBMXL1,
TRUB2, LOC100507033, SYNM, MICAL3, VESTAR, DUSP4, ARPC4, DLGAP1-AS1, BFSP1, XAB2, RELL1, RAB5A, TMEM53, ZNF584, KANSL1-AS1, CEP63, STKLD1, PCDHB9, SLC19A2, RPL22L1, RNF20, LOC493754, PIR-FIGF, TUBB4A, UBL7,
YKT6, SSH1, MORF4L2-AS1, GNPDA1, WDR48, ATXN7, UBA52, C1orf198, TRAF1, PMP22, NDUFA2, H2BC13, CD22, WDR77, PSEN2, LOC100335030, WDR31, NFE2L1, TDRD3, DHX38, TPST1, PARL, CLDN12, RPL36A-HNRNPH2, TEX2,
LOC100510710, CEMIP2, TASOR2, PLCB4, SNX18, PRPF40B, MAGI3, TEF, NR1D2, GEMIN6, SND1, DTWD2, CSDE1, MBOAT1, MSI2, TNC, THADA, LOC100133286, CYTH3, LINC00997, GEMIN5, STX7, BMPR2, OXLD1, SCCPDH,
FAXDC2, CPSF4L, ZNF850, PHKA2, PDE3B, HEY1, DNAJB1, EVI5, ENOX2, VCF1, TLR1, BCAN, TRIM52-AS1, AKAP10, YAE1, PCGF2, PRR7, PXK, NUP214, ZNF45, WDPCP, TOMM22, DUSP6, STRIP1, CNNM3-DT,
IGF1R, PDCD11, BFSP2, MRPS23, LYST, PIGW, PSMA5, GJC1, RPS3, NCK2, PCDHB14, GPD1L, MTNAP1, MIR4435-2HG, ARMC10, NSUN5, MRPS18A, EEF2KMT, POC1A, DUSP19, DUSP10, DIS3L2, NEDD4L, ORC5, CD59,
PGK1, PCDHB13, QTRT2, GPR179, WDR88, PGAP6, APOLD1, MIR1182, CBX6, ATXN2, ATP1A1-AS1, ZKSCAN2, STX6, LOC100506257, SNHG9, MIR4453HG, GREB1, POLR1HASP, EDEM1, CA5BP1, TTC8, PLOD1, LTO1, CLCN3, HNRNPH2,
PURB, SNF8, AURKAP1, CRACD, POMT2, CLCN5, MTF1, PDE12, POLR3D, AQP6, NAALAD2, DOCK7, BAMBI, GALK2, CTDSPL, HNRNPAB, TMCC2, DMXL1, HEXB, STK11IP, TRIP12, BTD, RTBDN, SPARC, MLYCD,
ROMO1, LINC01144, CCDC71, PTTG1, BRCA1, PIGM, NUDT12, ATP7A, FMNL3, SPNS1, PSMB7, GALE, RIOX2, PTPRG-AS1, BRSK1, TTC41P, LOC100268168, KIAA1549L, CERS1, ITPR1, RAB17, ASB6, MRPL10, ATP6V0E1, ZNF106,
FAM89A, RGS5, RCHY1, GPR155, USP53, CD14, GABPB1-IT1, NOP16, SF3B5, AATF, ETV3, ATOSB, ZNF174, ACVR2B, MIR4723, H2AZ1, SLC66A1, FRG1BP, CACHD1, PDIA3P1, LOC100506325, RASSF4, HEXA-AS1, NDUFA6-DT, ANK2,
EFNA5, APC, ARIH2OS, OAT, MSL3B, CNDP2, VGLL4, TEX19, ZNF263, DUBR, OSGIN1, ZNF114, SHROOM2, TMEM51, HIPK1, TGFBRAP1, TOMM7, PKD1L2, PIP4K2A, MRPL35, GOLGA7B, SMC5-DT, DNAAF8, HERC5, PRMT6,
PDXP, NR4A3, ZNF234, RLIM, BCL2L13, SYNJ2BP, CISD3, HYAL2, RAD51B, ABL2, TXNL4A, CHML, TMEM81, EXTL2, DCLRE1C, DPY19L1, CARD19, ARF4, EIF1B, PSMC5, NSUN3, LOC100131262, SNORD83A, TRMT13, ZNF880,
DPM2, TSSK2, LYPLA2, ZNF134, SLU7, CCNJL

Low expression (606):
KMT5B, CUL5, NDUFV1, RBM4B, UBXN4, VPS51, OSBP, PEMT, STX5, RPS6KB2, RAD9A, MCUB, CCDC127, TARS1, MIR3654, SDHA, ALKBH5, ZBTB35, RAB6A, RNASEH2C, MAP4K2, NCBP3, C11orf65, RTN3, SNHG15,
LRTOMT, PGM2L1, SCYL1, KAT5, NEK3, KDM2A, COX8A, SHPK, MTMR6, RBM4, CSTPP1, OTUB1, BBS1, PPP1CA, PPP6R3, PI4KAP1, CCDC88B, RSF1, RICTOR, ANAPC15, DNAJC21, INSR, RASL11A, SGSM3, DHCR7,
RAB1B, SYT2, NAA40, KLHL26, MITD1, LOC654342, MTMR3, RAB3GAP1, UCHL3, GALNS, CHKB, TOP6BL, POLD3, ADCY5, CLUHP3, NDUFS8, LYG1, SUGT1P3, YWHAH, FCGRT, TMEM256-PLSCR3, TRERF1, MRPL49, GNMT, GLOD4,
ZNF451, CARNS1, WDR70, CCS, GRK2, MIEF2, HINFP, TRPV1, SETD7, ZFR, C1RL, PPP6R2, MORN3, DLAT, XRRA1, MRPL11, MIR570HG, CWC15, BRD1, CREBZF, POU6F1, ANKRD13D, KCNQ4, TRABD, ACADVL,
TENT4A, MUS81, TNFRSF25, TPT1, DENND6B, SOX7, RAPSN, BCR, SERPINH1, MRE11, UQCR10, TMOD4, FAM219B, RABEP1, SPAG7, GPALPP1, CEP89, MGST2, ITGAE, MPST, TNK1, PI4KAP2, CAPN1, NIPBL, TMEM267,
HMGN1, PPP2R5B, RCE1, LOC100507217, CCNT2, MARCHF6, USP35, LOC150776, CRKL, TMEM80, LOC100506548, SLC6A9, CENATAC, ERV3-1, ZMYM2, PAIP1, SNHG29, PDS5B, TAGLN, EMSY, GOLPH3, PLSCR3, YBX1, FBXO36, GJC2,
VAMP2, FAM241A, AP3B1, BAD, DARS1, MAP3K20-AS1, CHRNE, MXD1, CATSPER3, ABCC6, TOM1, LOC100133315, ZDHHC5, MAP3K20, DCUN1D2, PDZD2, SNHG1, TVP23C, FAM162A, UNKL, SART3, ETS2, HEBP2, UBE2G1, NADSYN1,
ADCY4, SMPD4, MTMR12, HMGA1P4, MTA2, MARK2, MED9, PRKAG2, BRD9, MIR210HG, NPIPA1, BORA, SLC9D1, TMEM45B, RPS6KL1, DLG4, SFXN5, TMPRSS6, BIVM, EVA1B, CLSTN3, HMGXB4, FAM76B, TLE5, PPP5D1P,
UPF3A, GSDMB, SRD5A1, ENSA, MICU2, MRPL36, FKBP2, YIF1A, TBC1D31, SF3B2, SNRNP48, C9orf152, SCARF1, STT3A, MEF2B, VMA22, ANKRD49, YWHAE, CAMTA2, C10orf95, CARS2, CHMP4A, TSPAN5, NAA38, MIR1304,
TST, CEP57, TSPAN13, CERS6, ATG16L2, PROZ, CPSF7, NME3, EPRS1, PRKCA, NADK2, MIR2110, CNOT12, MZT2B, FBXL19, PITPNM1, GOLGA6L5P, ATP5MG, FIBP, MARK4, NAALADL1, C10orf95-AS1, DCTN2, NXF1, ZNF695,
NFRKB, IGHMBP2, ESRRA, NPR2, RSRC2, TTC9, RAPGEF4, IRAK4, PLXNB2, VMO1, SNAP29, SNORA18, CEP72, BRIX1, METTL16, SUB1, TBC1D3, YDJC, CHKB-CPT1B, RPA1, PCF11, PSPC1, NUMA1, NCOR1, ALOX12,
SKP2, EXOSC8, POGLUT2, TMEM18, PARD3, PRDX5, PCCA, SAMD14, OSR2, SNORD98, PLEKHG5, CDK2AP2, MPHOSPH8, SNORA8, PADI2, PHKB, FCHSD2, BACC1, PLPP5, BCL6B, ERMARD, TSTD1, CDRT4, ARFGAP3, ABR,
CIMAP2, AP5B1, TTC9C, PPP1R14B, N4BP2L1, PDE5A, SEL1L3, EIF4ENIF1, IL17RA, HMGCS1, CLEC4A, TAF2, COPS3, HDAC10, MAT2A, FBXL3, MED20, SELENOM, RAB42, XBP1, LOC100130987, ARSA, FASTKD3, BANF1, MEN1,
CAMKK2, NR2C1, SANBR, RNF169, SLC26A5, EIF2D, ALOXE3, SNORD97, RBM14-RBM4, CPT1A, TEN1-CDK3, SCP2, ARGLU1, UBE2L3, R3HDM1, HIC2, OSCAR, YPEL1, CXorf38, SELENOO, SCART1, NAAA, SNRNP27, KLHL22, OTULIN,
PPA2, TRIM72, CWF19L2, BLOC1S2, COG6, EML3, PCK2, PNP, CHD2, HDHD5, ANK3, CAMSAP3, SPCS2, AAMDC, CCDC117, SPCS2P4, THAP7, RABL6, THAP12, GREP1, NAA16, LMBRD2, DDC, MAK, SRSF11,
FAU, LASP1NB, MAP3K21, SIX4, GCNA, SNORD31, ZNF35, IFT140, MIR497HG, CDADC1, MAP2K4, CKAP2, MINK1, PGM5P2, MAPK15, CCDC186, GPX2, CNBD2, BUD13, PEX13, RHOT1, HACD1, RNF103-CHMP3, SP6, KLHDC9,
SNORD49B, POLR2A, CNTROB, FAM169A, TP53I11, NUDT22, EEF1AKMT2, SNORD25, ZFP91, CCT5, DNAJC3, PPM1L, MYL6, LLGL1, GAL3ST3, ELFN2, EXOC3, KMT5C, EMC6, PRDM12, CHMP3, IFT27, FRMD8, MIR1254-1, GNPAT,
EI24, UQCC3, MCM6, HDGF, CEL, DYRK1B, SIRT2, PIGL, HCLS1, EDF1, PLIN2, LZTR1, FAM24B-CUZD1, NDUFS6, ARHGAP44, ECHDC2, SNORD5, PRICKLE1, ZW10, PRDM10, SAXO4, TEN1, NIM1K, STAR, SNORA31,
PAFAH1B2, MED11, PISD, ZDHHC11B, ALG9, VOPP1, PITPNB, TRA2A, DPP3, ATPSCKMT, TRMT112, TRPT1, ICE1, BIVM-ERCC5, CHTOP, CASS4, MNMIP1, TFCP2, ACAD8, NBPF8, CASP6, SRSF5, TIA1, INTS5, CDK10,
H1-0, PATL1, DERL2, CEP295, RPL23P8, FLYWCH1, NIPSNAP1, ACKR2, ZNF629, ARCN1, CLPB, GGACT, FBXO4, ARAP1, RBM7, SNHG32, SNORA32, PPIL2, SLC5A10, PRP4K, MED21, UBOX5-AS1, TVP23C-CDRT4, PALM, GFOD3P,
GPCPD1, HMGB1, C8orf82, CEBPG, HERC2P2, PPP2R1B, TMEM256, LOC646999, RAC3, SNX15, TMEM134, CCDC69, PPP2R2D, FAM107B, ACP7, ICE2, TUBGCP6, SNORD102, EFEMP2, KLRA1P, TRIOBP, POLA2, TM7SF2, ATP6V1G2-DDX39B, COLQ,
PHKA1, MKNK2, BRMS1, PRDX2, ZDHHC24, GTSE1, DDB1, INE2, LRRC75B, PANX2, PPIC, NRXN2, N4BP2L2, GPR35, MPZL3, OBSCN, IKZF2, DDX39B, GDPD3, SVBP, CRYBG2, RHBDD3, CTDNEP1, PAK1, MPIG6B,
UBR5, RBP5, MYPOP, LOC390937, SNORD59B, PPIG, POTEKP, BCKDHA, CENPT, MIR1244-2, CDH24, TUBGCP3, ALDOC, RAD1, AIFM3, IL18BP, BTBD2, KPNA3, LRRC40, KCNN1, SDHD, APLP2, TKFC, RELA, MIR637,
LPCAT1, SERINC2, PIM3, LOC100289511, UNC93B1, UCP3, SUGT1, FBXO3, SNORA20, TMEM126B, MZT1, CALM3, FCHO2, RPL26, MACROD1, ACER3, MRPL42P5, PUS3, LETMD1, SSRP1, CLDN7, NHS, SAC3D1, ALG5, DGCR8,
BDNF-AS, SLC16A14, DNAAF10, GREB1L, ZFP91-CNTF, MFSD2A
